# osteogenesis imperfecta type 3

Organism: Mus musculus
Source: Alliance of Genome Resources disease annotations
Evidence codes: IEA electronic annotation; TAS traceable author statement

An osteogenesis imperfecta that is characterized by progressive limb and spinal deformity and normal sclerae and has material basis in mutations in the COL1A1 gene on chromosome 17q21.33 or the COL1A2 gene on chromosome 7q21.3.

Associated genes (3):
- Col1a1 (collagen, type I, alpha 1): implicated, TAS (Col1a1<Aga2>) PMID:22589248 | implicated via orthology, IEA based on COL1A1 (Hsa), col1a1a (Dre)
- Col1a2 (collagen, type I, alpha 2): implicated, TAS (Col1a2<oim>) PMID:8446583; TAS (Col1a2<oim>) PMID:8968022 | implicated via orthology, IEA based on COL1A2 (Hsa)
- Smpd3 (sphingomyelin phosphodiesterase 3, neutral): implicated, TAS (Smpd3<fro>) PMID:8456819

Identifier: DOID:0110339
Synonyms: OI3; OI, type III; osteogenesis imperfecta type III
Parent terms: is a autosomal dominant disease; is a osteogenesis imperfecta
